Gene list: mir193a3p
Species: Homo sapiens
Database: Harmonizome dataset GeneRIF Biological Term Annotations
Set type: biological term
Association: gene-biological term associations from literature-supported statements describing functions of genes
Measurement: association by literature curation

Genes (10):
EGFR, ERBB4, MCL1, MIR124-1, MIR147A, MIR193A, MIR23A, MIR338, PIK3R3, RPS6KB2
